# THEMIS

Organism: Homo sapiens
Source: Harmonizome dataset NURSA Protein-Protein Interactions
Set type: interacting protein
Association: protein-protein associations by co-occurrence of proteins in complexes recovered using IP-MS
Measurement: protein complex by immuno-precipitation followed by mass spectrometry

thymocyte selection associated. This gene encodes a protein that plays a regulatory role in both positive and negative T-cell selection during late thymocyte development. The protein functions through T-cell antigen receptor signaling, and is necessary for proper lineage commitment and maturation of T-cells. Alternative splicing results in multiple transcript variants. [provided by RefSeq, Sep 2009] (NCBI Entrez Gene Database, 387357)

Genes (18):
ARMC7, USF3, CTBP2, EXOC8, LTBP2, SYCP2L, PHLDB1, GOLGA2, IPO8, ATF7IP, VWA8, ARHGEF18, KIF13A, USP34, DIAPH1, NES, SYNE1, FLACC1

Link: http://www.ncbi.nlm.nih.gov/gene/387357
